Organism: Rattus norvegicus
Source: miEAA, GO Annotations indirect mature

microRNAs (2):
rno-miR-190a-5p, rno-miR-27b-3p

microRNA set: eosinophil chemotaxis (GO:0048245)
